Organism: Gallus gallus
Source: miRDB v6.0
Method: targets predicted by MirTarget, scored from 50 to 100; a score above 80 is most likely real

Predicted targets, score 80 to 90 (39):
- MYO1B (myosin IB)
- FCHSD2 (FCH and double SH3 domains 2)
- KCNK9 (potassium two pore domain channel subfamily K member 9)
- COL3A1 (collagen type III alpha 1 chain)
- TTK (TTK protein kinase)
- TPK1 (thiamin pyrophosphokinase 1)
- MAML1 (mastermind like transcriptional coactivator 1)
- RAB11FIP1 (RAB11 family interacting protein 1)
- SIK2 (salt inducible kinase 2)
- PM20D2 (peptidase M20 domain containing 2)
- SHFM1 (split hand/foot malformation (ectrodactyly) type 1)
- FAM168B (family with sequence similarity 168 member B)
- AGAP1 (ArfGAP with GTPase domain, ankyrin repeat and PH domain 1)
- TDO2 (tryptophan 2,3-dioxygenase)
- DIO2 (deiodinase, iodothyronine type II)
- DYNC1LI2 (dynein cytoplasmic 1 light intermediate chain 2)
- CEP135 (centrosomal protein 135)
- RANBP10 (RAN binding protein 10)
- MIB1 (mindbomb E3 ubiquitin protein ligase 1)
- IKZF3 (IKAROS family zinc finger 3)
- ANXA11 (annexin A11)
- N4BP1 (NEDD4 binding protein 1)
- PIGZ (phosphatidylinositol glycan anchor biosynthesis class Z)
- LOC107055444 (activated RNA polymerase II transcriptional coactivator p15-like)
- CNOT1 (CCR4-NOT transcription complex subunit 1)
- USP54 (ubiquitin specific peptidase 54)
- NDE1 (nudE neurodevelopment protein 1)
- HCFC2 (host cell factor C2)
- KCNG4 (potassium voltage-gated channel modifier subfamily G member 4)
- EEA1 (early endosome antigen 1)
- USP34 (ubiquitin specific peptidase 34)
- NARF (nuclear prelamin A recognition factor)
- UBE2G1 (ubiquitin conjugating enzyme E2 G1)
- ELAPOR2 (endosome-lysosome associated apoptosis and autophagy regulator family member 2)
- CSGALNACT1 (chondroitin sulfate N-acetylgalactosaminyltransferase 1)
- STAG1 (stromal antigen 1)
- UBP1 (upstream binding protein 1 (LBP-1a))
- GLT1D1 (glycosyltransferase 1 domain containing 1)
- SEC24D (SEC24 homolog D, COPII coat complex component)

Predicted targets, score 90 to 100 (7):
MLX, RAPGEF2, RER1, RNF19A, TGFBR3, ZFYVE26, ZNF423

Transcript models since retired from RefSeq, score 80 or more (27):
- XM_015299503
- XM_015286042
- XM_004942573
- XM_004949132
- XM_015285322
- XM_015282969
- XM_415100
- XM_015275268
- XM_015289478
- XM_015285323
- XM_004944170
- XM_015299500
- XM_015276358
- XM_015285325
- XM_015276923
- XM_015289479
- XM_015299505
- XM_015299501
- XM_015299502
- XM_015285324
- XM_015285328
- XM_015281719
- XM_015287771
- XM_015285326
- XM_015297001
- XM_015285321
- XM_015285327

microRNA: gga-miR-1631
